Organism: Homo sapiens
Source: miEAA, miRPathDB GO Biological process mature

microRNAs (1):
- hsa-miR-34a-5p

microRNA set: negative regulation of interleukin-13 production
